Organism: Homo sapiens
Source: Human Phenotype Ontology gene annotations

Genes with this phenotype in their diseases (1):
- RS1 (retinoschisin 1): X-linked retinoschisis (OMIM:312700)

Phenotype: Peripheral cystoid retinal degeneration
Degenerative changes of the peripheral retina consisting of close-packed tiny cystic spaces at the outer plexiform/inner nuclear retinal level. The degeneration is common in adult eyes and starts adjacent to the ora serrata and extends circumferentially and posteriorly.
Identifier: HP:0007667
Synonyms: Cystic retinal degeneration; Peripheral cystoid degeneration
Parent terms: is a Peripheral retinal degeneration
